FOXJ2 (forkhead box J2)
Homo sapiens, ChEA3 tissue library, adipose

Content: genes co-expressed with the factor in samples of this tissue

Co-expressed genes (300):
PTPRT C8orf44 WDR59 PPBP ANKMY1 GAPDHP33 SERINC4 VENTXP4 RPL7AP64 BHLHE22 AL353662.1 UTS2 KB-67B5.12 RPL3P8 CSTL1 SERPINE3 PARP4P2 DHX38 GAPDHP2 RP11-832N8.1 RP11-124D2.7 EIF3LP2 BCL2L11 L3MBTL4 ADRA2B
KCNIP4 RP11-110J1.2 FGF9 NSUN6 LUZP2 RP11-196I18.3 ASGR1 SIGLEC7 FTLP3 ZSCAN12P1 HSPBAP1 C10orf95 ANP32A RP11-804M7.1 HOXA1 IL12RB1 GLIPR1L2 ZNF85 TESK2 PCIF1 OTUD3 KLC3 TRIM66 C17orf107 ALDH8A1
CTU2 NAPB CASP2 CDS2 MITF RPL6P27 MTND5P11 ZCCHC4 FRMPD1 DIP2A ZKSCAN4 EPC2 GBA1LP AC010886.2 ZSCAN21 ZNG1B RPL19P14 ZNF548 NUTM2D CHRNB2 SPP2 FAM86EP DNTTIP2 DNAH1 SYMPK
SNRNP35 RAB29 WASF2 PRPF38A MLXIP CLBA1 PLD1 TTC28 TSNARE1 NDUFC2-KCTD14 DUSP22 DCAF10 ARPIN METTL2B HMGN5 CIITA PTPN6 LMBR1L CCDC57 ANKAR DMAP1 H2BC9 CSNK2A3 ASXL2 ZNF335
MYO6 RANBP10 SRSF4 GPATCH3 TOGARAM2 KCTD7 GIT2 PIGB C2orf92 RIPK1 ZNF829 SPPL2B POU5F2 MARF1 PPP1R21 ZC2HC1A AHCYL2 TUBB1 RPS6KA1 ZNF518B NUMB P2RY13 DNAAF9 PGAP3 RP11-154D6.2
BTBD10 HERPUD2 SEC14L1 C3orf70 MTA3 ZNF571 CEP57L1 CRYBB2P1 RAB3D SUV39H2 NOVA2 PRKD2 INPP5B GREB1 RP5-862P8.2 POC1B TRIP4 RNF8 GTPBP1 FCHSD2 TNKS2 EXOC6 CEP68 RBBP6 SLCO2A1
SIK2 SMG7 KLF8 KIT CHL1 PRR14L ZNF398 IFFO2 PDZK1 EEF1AKMT1 TRIM25 ABLIM1 SAV1 ITSN1 AP4M1 GRAP2 CENPI SUPT20H RSPH3 ABLIM3 SETD5 MATK SRRM4 RPSAP48 DROSHA
KHDC4 POC1B-GALNT4 INO80 H4C16 MIEF2 UNC13D PTPN21 LRATD2 TCF4 ZFP36L2 SRRM2 TGOLN2 ATP2A3 VAPB CLEC12A DNM1P46 GPBP1L1 CTR9 TNRC6A FGF11 SP100 FMNL2 TCF7L1 JADE2 ZZEF1
RNF150 PPARGC1B EEPD1 NPEPPS TRIM13 PHF8 ALG10B KCNJ5 GAB2 STARD9 ITGA2B CTNND1 TRAPPC14 ETV3 ATF7 UBE2Q2P1 RBMS2 GON4L NRGN ZNF320 TRIM52 ZNF532 SELENOK PPP1R13L GUCY1A2
TMC5 PDCL3 PLAG1 CFLAR DAAM2 PDZD2 BCLAF3 GPATCH8 JCAD WHAMM TMEM176A RBM28 NEUROD2 DNAJC17 EPAS1 RALGAPA1 NTRK2 TLK2 AMT NFIC EXOC6B RUNX1 EFCAB14 F8A1 ATP11A
TEK NCOA1 PER3 PHF11 MRNIP YPEL2 KLHL27 ARAP3 WNK1 GABRE ZNF366 RP1-283E3.4 NCOA2 ZNF518A ZNG1A JAK2 TRMT44 PLEKHM1P1 EZH1 NAIP IL17RA BICRAL PAK2 BAZ2A EPB41L2
ELMO1 MTCL2 TAB2 YLPM1 DAPK2 SPECC1 NR1D2 SEMA4D TJP1 SETD1B ARMH3 WWP2 ZACN HLA-L RHOF PRKAA1 SOX13 LUC7L2 KHNYN PON3 POGZ SMARCA2 MAP4 NUP214 PKD1L1
